Human papillomavirus type 150 putative E1 product (gene: E1)
Homo sapiens, Enrichr library Virus-Host PPI P-HIPSTer 2020

Set type: human proteins that interact, or are predicted to interact, with a virus or viral protein
Resource: http://phipster.org/

Genes (26):
STAT3, ATM, TAP2, SRC, TARS1, APP, TERF1, B2M, VCAM1, SIRT1, TK1, PRPF40A, TCERG1, ESR1, VCP, TP53, ELAVL1, STAT1, MSN, MDM2, GRB2, FN1, SUMO1, NPM1, BRCA1,
TERF2
